Organism: Homo sapiens
Source: Enrichr library DisGeNET
Set type: genes associated with a disease
Resource: https://www.disgenet.org

Genes (92):
- SEPTIN9
- ADIPOR1 (adiponectin receptor 1)
- AGER (advanced glycosylation end-product specific receptor)
- AGR2 (anterior gradient 2, protein disulphide isomerase family member)
- AHR (aryl hydrocarbon receptor)
- AKR1C1 (aldo-keto reductase family 1 member C1)
- ALK (ALK receptor tyrosine kinase)
- APC (APC regulator of Wnt signaling pathway)
- ARID1A (AT-rich interaction domain 1A)
- BCCIP (BRCA2 and CDKN1A interacting protein)
- BCL2 (BCL2 apoptosis regulator)
- BRAF (B-Raf proto-oncogene, serine/threonine kinase)
- CD74 (CD74 molecule)
- CDKN2A (cyclin dependent kinase inhibitor 2A)
- CDKN3 (cyclin dependent kinase inhibitor 3)
- CDX2 (caudal type homeobox 2)
- CEACAM5 (CEA cell adhesion molecule 5)
- CHST4 (carbohydrate sulfotransferase 4)
- CHST5 (carbohydrate sulfotransferase 5)
- CIP2A (cellular inhibitor of PP2A)
- CLDN7 (claudin 7)
- CYCSP25 (CYCS pseudogene 25)
- DCC (DCC netrin 1 receptor)
- EGFR (epidermal growth factor receptor)
- EML4 (EMAP like 4)
- EPCAM (epithelial cell adhesion molecule)
- EPHB2 (EPH receptor B2)
- ERBB2 (erb-b2 receptor tyrosine kinase 2)
- ESR1 (estrogen receptor 1)
- ETS1 (ETS proto-oncogene 1, transcription factor)
- FOLH1B (folate hydrolase 1B (pseudogene))
- GATA3 (GATA binding protein 3)
- GMNN (geminin DNA replication inhibitor)
- GNAS (GNAS complex locus)
- GPC3 (glypican 3)
- HIF1A (hypoxia inducible factor 1 subunit alpha)
- HLA-B (major histocompatibility complex, class I, B)
- HOXD9 (homeobox D9)
- HPSE (heparanase)
- KRAS (KRas proto-oncogene, GTPase)
- KRT20 (keratin 20)
- LGALS3 (galectin 3)
- LIAT1 (ligand of ATE1)
- MAP2K7 (mitogen-activated protein kinase kinase 7)
- MAPK1 (mitogen-activated protein kinase 1)
- MDM2 (MDM2 proto-oncogene)
- MECP2 (methyl-CpG binding protein 2)
- MIR93 (microRNA 93)
- MLH1 (mutL homolog 1)
- MOK (MOK protein kinase)
- MRC1 (mannose receptor C-type 1)
- MSH2 (mutS homolog 2)
- MSH6 (mutS homolog 6)
- MUC1 (mucin 1, cell surface associated)
- MUC2 (mucin 2, oligomeric mucus/gel-forming)
- MUC3A (mucin 3A, cell surface associated)
- MUC4 (mucin 4, cell surface associated)
- MUC5AC (mucin 5AC, oligomeric mucus/gel-forming)
- MYC (MYC proto-oncogene, bHLH transcription factor)
- NDC80 (NDC80 kinetochore complex component)
- NKX2-1 (NK2 homeobox 1)
- NRG1 (neuregulin 1)
- PGR (progesterone receptor)
- PIK3CA (phosphatidylinositol-4,5-bisphosphate 3-kinase catalytic subunit alpha)
- PMS2 (PMS1 homolog 2, mismatch repair system component)
- PPP2R1A (protein phosphatase 2 scaffold subunit Aalpha)
- PTEN (phosphatase and tensin homolog)
- QPCT (glutaminyl-peptide cyclotransferase)
- RAF1 (Raf-1 proto-oncogene, serine/threonine kinase)
- RAG2 (recombination activating 2)
- RASSF1 (Ras association domain family member 1)
- REG4 (regenerating family member 4)
- RSF1 (remodeling and spacing factor 1)
- SELE (selectin E)
- SF3B1 (splicing factor 3b subunit 1)
- SGSM3 (small G protein signaling modulator 3)
- SLC39A1 (solute carrier family 39 member 1)
- SLC3A2 (solute carrier family 3 member 2)
- SMAD3 (SMAD family member 3)
- STK11 (serine/threonine kinase 11)
- TERT (telomerase reverse transcriptase)
- TFF1 (trefoil factor 1)
- TFF3 (trefoil factor 3)
- TKTL1 (transketolase like 1)
- TMPRSS2 (transmembrane serine protease 2)
- TP53 (tumor protein p53)
- TRAK1 (trafficking kinesin protein 1)
- TTF1 (transcription termination factor 1)
- TUBGCP3 (tubulin gamma complex component 3)
- TYMP (thymidine phosphorylase)
- VEGFA (vascular endothelial growth factor A)
- ZHX2 (zinc fingers and homeoboxes 2)

Gene list: Mucinous Adenocarcinoma
